Organism: Homo sapiens
Source: Harmonizome dataset DISEASES Curated Gene-Disease Association Evidence Scores
Set type: disease
Association: gene-disease associations by integrating evidence from manual literature curation
Measurement: association by literature curation

Genes (14):
- ANKH (ANKH inorganic pyrophosphate transport regulator)
- CA2 (carbonic anhydrase 2)
- CLCN7 (Cl-/H+ antiporter 7)
- IKBKG (inhibitor of nuclear factor kappa B kinase regulatory subunit gamma)
- ITGB3 (integrin subunit beta 3)
- LRP5 (LDL receptor related protein 5)
- MIR4315-1 (microRNA 4315-1)
- MIR4315-2 (microRNA 4315-2)
- OSTM1 (osteoclastogenesis associated transmembrane protein 1)
- SNX10 (sorting nexin 10)
- TCIRG1 (T cell immune regulator 1, ATPase H+ transporting V0 subunit a3)
- TGFB1 (transforming growth factor beta 1)
- TNFRSF11A (TNF receptor superfamily member 11a)
- TNFSF11 (TNF superfamily member 11)

Gene set: osteosclerosis
A bone remodeling disease that results_in abnormal elevated bone density or mass. (Human Disease Ontology, DOID_4254)
